Organism: Homo sapiens
Source: Enrichr library PheWeb 2019
Set type: genes mapped to variants associated with a trait
Resource: http://pheweb.sph.umich.edu/

Genes (30):
LRRIQ3, FGF18, CD38, NPEPL1, WDFY1, IL9, CNIH3, PTGDS, TSHZ3, SEM1, SPRY1, TRAF2, CDH4, DMRT2, SLC6A19, RABL6, NFIB, C8G, LCNL1, SRI, CDX4, PLPP4, WDR26, LGSN, FAM124A,
CAPN8, FNDC3A, TPST2, SYNPR, ZFP42

Set: Facial nerve disorders [CN7]
